Relations of Homo sapiens ZNF829 in curated interaction databases, through Pathway Commons

ZNF829 interacts with APPL1 (IntAct/BioGRID) [PMID 25814554]; CARD9 (IntAct/BioGRID) [PMID 32296183]; CASP6 (IntAct) [PMID 32814053]; CBX3 (BioGRID) [PMID 34079125]; CBX5 (IntAct/BioGRID) [PMID 20562864]; CHAT (IntAct) [PMID 32814053]; CRYBG1 (IntAct/BioGRID) [PMID 26186194, 28514442, 33961781]; CUL3 (BioGRID) [PMID 35563538]; DMWD (IntAct) [PMID 32814053]; DNAJB6 (IntAct) [PMID 32814053]; DR1 (IntAct) [PMID 32814053]; EIF2S3 (IntAct) [PMID 32814053]; ERN1 (IntAct) [PMID 32814053]; FBXO17 (IntAct/BioGRID) [PMID 32296183]; FGFR3 (IntAct) [PMID 32814053]; FKBP1A (IntAct) [PMID 32814053]; GRIN2C (IntAct) [PMID 32814053]; GSN (IntAct) [PMID 32814053]; GTF2B (IntAct) [PMID 32814053]; GTF3C3 (IntAct) [PMID 32814053]; HNRNPH1 (BioGRID) [PMID 26760575]; HSPA2 (IntAct) [PMID 32814053]; HTT (IntAct) [PMID 32814053]; KDM1A (IntAct/BioGRID) [PMID 23455924]; KIF1B (IntAct) [PMID 32814053].
ZNF829 interacts with L3MBTL2 (IntAct/BioGRID) [PMID 32296183]; LAMP2 (IntAct) [PMID 32814053]; NDUFAB1 (IntAct/BioGRID) [PMID 32296183]; NEFL (IntAct) [PMID 32814053]; PLEKHA4 (BioGRID) [PMID 31091453]; PPT1 (IntAct) [PMID 32814053]; PRPF40A (IntAct) [PMID 32814053]; PRPS1 (IntAct) [PMID 32814053]; RAN (IntAct) [PMID 32814053]; SCNM1 (IntAct/BioGRID) [PMID 32296183]; SH3GLB1 (IntAct) [PMID 32814053]; SMAP1 (BioGRID) [PMID 33961781]; SMARCAD1 (BioGRID) [PMID 21549307]; SPRED1 (IntAct) [PMID 32814053]; STAT3 (IntAct/BioGRID) [PMID 25814554]; SUV39H1 (IntAct/BioGRID) [PMID 23455924]; TLK1 (IntAct/BioGRID) [PMID 32296183]; TRIM28 (IntAct/BioGRID) [PMID 26186194, 28514442, 31753913, 33961781, 35271311]; UBQLN1 (IntAct) [PMID 32814053]; WFS1 (IntAct) [PMID 32814053]; YJU2 (IntAct/BioGRID) [PMID 32296183]; ZNF587 (IntAct/BioGRID) [PMID 32296183].